Set: JMSU1
Species: Homo sapiens
Database: Harmonizome dataset DepMap CRISPR Gene Dependency
Description: Bladder Urothelial Carcinoma cell line (Cancer Dependency Map)
Link: https://depmap.org/portal/cell_line/ACH-000753
Set type: cell line
Association: gene-cell line associations by sensitivity of cell line to gene knockdown
Measurement: relative cell proliferation

Genes (345):
GFOD1, NEDD4L, PNMA5, NDST2, TPMT, KDM1B, PUS7, AAR2, GMPR, HOOK3, PLCG1, GLCE, DHRS7B, DENND4B, ZNF827, SLC10A7, UGDH, B4GALT7, PHF13, MKRN2, NDST1, LDAH, CDKAL1, NUP42, DIPK2A,
PRM2, COMP, METTL25B, CHUK, SIRT5, IFT27, GALE, SLC39A9, SYAP1, FAM8A1, TM9SF3, CMTM3, HACL1, FUT8, FHIP2A, LMO4, CSRNP3, RAD54L2, TTC24, STIM1, SUV39H1, HMGXB4, SAP25, PAPOLA, ATP2C1,
MAST3, ID4, TMOD3, RGS9, RANBP9, ARID1B, TMEM52, NCDN, SYDE1, RAB8A, TEAD4, G3BP1, ARHGAP29, TMEM60, TNFRSF18, NOMO2, COG5, HTT, B3GALT6, FGD5, MPLKIP, PITPNM1, PYCARD, TMEM170B, TM9SF2,
CDH2, LARP4B, EXT2, IRF2BP1, ATPAF2, PHACTR4, ICMT, B3GAT3, COLGALT1, RNF121, ETV3L, FCHO2, FBXO45, FADS6, RNH1, GLMP, SPATA21, PBRM1, CDKN2AIP, FGFR1, CHRNG, SYNPO2L, UBE2A, RELB, FMC1,
GNPNAT1, RBM5, MCUR1, TBC1D7, SLC25A42, KIAA2013, GTF3C6, CMTR2, IRF2BP2, TCF20, ZFPL1, ERN2, EXT1, KATNIP, GPS2, PAQR6, HNRNPF, BLM, ATG12, ZNF705G, ZZZ3, PLCE1, EXTL3, HIP1R, TRAPPC13,
DNAJC13, GBA1, ATP2C2, SRGN, HERC2, CDSN, POLE4, ELF2, H2BC18, SLC22A7, ERVFRD-1, NOAZFP, KRTCAP2, FRS2, UGT1A8, CCDC51, DDX19A, HSD11B2, PCYOX1L, ZNF696, JUN, MAP3K7, IKBKB, SCO2, XYLT2,
BRD7, AQP5, MTRFR, CREG1, KDSR, OR10H3, DLX3, ALDH3A2, DNAJC4, CARD10, ANKRD52, SH3BP5, UBE4B, SLC35B2, GLYATL3, CALML6, SLC16A13, C6orf136, DNAJC22, DCTD, CFAP276, C19orf25, CD300LF, YPEL3, TSPAN15,
RNF182, ZNF106, KXD1, RNF31, EFNB3, SLC7A1, PTAR1, TXN2, TMPRSS2, ZBED3, PRL, HPS1, IDS, SBF2, DOCK9, DCP1B, EMC6, MAPK1, HNRNPD, PRUNE1, PDK2, TSPAN33, CHURC1, TRMT1, ELOVL4,
CCNL2, OR4N5, E2F3, SPA17, IL23A, MIDEAS, TMEM260, EMSY, LMNA, XCL1, ABHD11, ADAT2, RABIF, COG7, MPRIP, RTL8C, ANP32E, SPCS1, CAPN3, POLG, OXSM, C1QTNF9, ZW10, OIT3, NAA80,
PGM3, AP5B1, PPM1H, THEM5, MBNL1, TNNC1, CYBA, GNAI2, ENTREP3, SETD5, CIDEC, NCF4, SPECC1L, TRAPPC2L, MTF1, TRIM28, PPP1R15A, JPT1, PMVK, IQGAP1, C1orf54, TMEM82, USP22, ARHGDIG, RMI2,
COG6, YIPF5, H2AC21, HAPLN2, SLIRP, DDX28, NPBWR2, ESYT1, PRKRIP1, MAP1A, CNOT7, SLX9, GLTP, SMUG1, DSCC1, SAMD14, TMEM38A, TMEM165, SRRM2, RNASEH2C, WWC1, RLF, MIPEP, STAC3, NUCB1,
FLII, ROR1, RBM34, PPP6R1, KRTAP10-10, POLG2, RAB1A, CTNNA1, RAB3A, AP1G2, PITRM1, ACSL3, PNCK, CEP20, GANAB, DDR1, SLC25A19, TMPO, BEND3, ZC3H7A, CBLL1, SNX11, FMN1, SNX14, EIF5AL1,
COA6, SCG5, WNT8B, ALG8, TRIM46, SEMG2, GGCX, ALOX12B, RB1, RAB18, FAM20B, C16orf95, HJV, RNF40, GET4, RSAD1, ATG16L1, INHBE, OR1I1, POLE3, LRRC52, SLC7A5, CCDC43, ZEB2, ZNF687,
AGAP2, ITIH3, COA1, MEN1, TSPAN13, TRPV4, DOLK, MAPK14, SOX4, C1orf216, NT5E, UXS1, AASDHPPT, STRC, IQSEC1, OR2T35, HLA-C, NPFF, PPP1R37, HS2ST1
